# response to auditory stimulus

Organism: Homo sapiens
Source: Harmonizome dataset GO Biological Process Annotations 2025
Set type: biological process
Association: gene-biological process associations from curated gene annotations
Measurement: association by literature curation

Any process that results in a change in state or activity of a cell or an organism (in terms of movement, secretion, enzyme production, gene expression, etc.) as a result of an auditory stimulus. (Gene Ontology, GO_0010996)

Genes (9):
- TIFAB (TIFA inhibitor)
- APP (amyloid beta precursor protein)
- ATP1A2 (ATPase Na+/K+ transporting subunit alpha 2)
- DCANP1 (dendritic cell associated nuclear protein 1)
- NEUROG1 (neurogenin 1)
- PTN (pleiotrophin)
- USP53 (ubiquitin specific peptidase 53)
- ATOH7 (atonal bHLH transcription factor 7)
- MDK (midkine)

Link: http://amigo.geneontology.org/amigo/term/GO:0010996
